# Ptosis coloboma mental retardation

Organism: Homo sapiens
Source: Enrichr library Rare Diseases AutoRIF Gene Lists
Set type: genes associated with a disease
Resource: https://amp.pharm.mssm.edu/geneshot/

Genes (14):
- ACTB (actin beta)
- ACTG1 (actin gamma 1)
- CHAT (choline O-acetyltransferase)
- CHST14 (carbohydrate sulfotransferase 14)
- FAS (Fas cell surface death receptor)
- FBN1 (fibrillin 1)
- FBN2 (fibrillin 2)
- FRY (FRY microtubule binding protein)
- IDE (insulin degrading enzyme)
- MAL (mal, T cell differentiation protein (MAL blood group))
- NPHP1 (nephrocystin 1)
- SMS (spermine synthase)
- TGFBR1 (transforming growth factor beta receptor 1)
- TGFBR2 (transforming growth factor beta receptor 2)
